Organism: Caenorhabditis elegans
Source: WormBase anatomy annotations

Genes expressed here (6):
- egl-18 (Putative transcription factor egl-18): WBPaper00004833
- ceh-41 (Homeobox domain-containing protein): WBPaper00040986
- swsn-7 (ARID domain-containing protein;SWI/SNF chromatin remodeling complex subunit swsn-7): WBPaper00040986
- hcp-3 (Histone H3-like centromeric protein hcp-3): enriched, WBPaper00061340 | uncertain, WBPaper00005281
- lin-26 (Transcription factor lin-26): WBPaper00040986
- elt-6 (Transcription factor elt-6): WBPaper00004833

Genes expressed here: enriched, WBPaper00061340 (299):
aak-1, acl-11, act-4, adah-1, adr-1, aex-5, AH9.3, ahr-1, ahsa-1, air-2, anoh-2, arr-1, asd-1, asp-4, atf-2, attf-2, attf-4, bir-1, btb-16, bub-1, bud-31, C05D9.7, C06E7.4, C07E3.3, C09D4.2,
C13C4.8, C16C4.17, C17H12.2, C25A11.10, C25F9.11, C26B9.1, C27A7.5, C28C12.1, C30A5.10, C30A5.16, C30A5.4, C34H4.5, C45B2.6, C46C11.4, C48B4.3, C50F4.6, C56C10.9, cam-1, cank-26, ccep-135, ccm-2, cct-1, cct-3, cct-6, cct-7,
cct-8, cdc-7, cdk-1, cec-4, cec-5, ced-10, ceh-13, ceh-44, ceh-48, citk-1, cki-1, cks-1, clpf-1, cls-3, cog-1, col-44, col-90, crim-1, csn-4, ctsa-1.1, cwf-19L1, cwn-2, cyk-4, cyn-12, daf-41,
ddr-2, dgn-1, dnj-12, dnsn-1, dpy-30, ect-2, EEED8.14, efl-3, egl-46, elpc-4, enee-1, erh-2, F02H6.6, F09D12.2, F13H10.9, F18C5.10, F26F12.3, F28F9.3, F30F8.5, F31D4.8, F32H5.3, F33A8.7, F33G12.7, F38B6.6, F39B2.3,
F41C3.7, F42A9.9, F44E2.10, F45E4.6, F52C6.3, F53H2.3, F54D11.3, F54D5.5, F54E7.9, F56A8.5, F58E2.5, fbxl-1, fndc-1, frm-4, gcy-34, glb-13, grd-1, H06A10.1, H37A05.4, haf-9, hbl-1, hcp-1, hcp-4, him-10, hinf-1,
hip-1, his-37, his-41, his-72, his-8, hmg-1.1, hmg-11, hop-1, hosl-1, hpo-31, hrpa-1, hsf-1, hsp-90, hsr-9, htz-1, ift-43, ilkp-1, ima-2, inft-2, ipla-3, irk-1, K07F5.12, K08E7.6, kbp-2, kbp-4,
klp-19, lbp-1, lbp-3, lea-1, lem-3, lgc-52, lido-10, lido-11, lido-9, lin-32, lit-1, lmbr-1, lst-5, lst-6, M01G5.1, M01H9.4, M03B6.4, M03F4.6, magu-3, mcm-4, mec-3, mec-7, mesp-1, mff-2, mig-22,
mina-1, mnk-1, mop-25.3, mps-2, mrg-1, mrps-11, msra-1, nhr-91, nmtn-1, noca-1, npp-16, nssp-41, ola-1, oma-2, pals-25, pes-1, pezo-1, pfn-1, pgp-10, pho-8, pigc-1, pkd-2, plin-1, plk-1, plp-1,
polh-1, prp-21, R02D5.1, R02F2.1, R04B3.2, R07E3.7, R11G1.2, rab-18, rcor-1, rfc-3, rga-3, rnh-2, rnp-1, rnp-4, rnr-1, row-1, rpn-11, rpn-7, rsp-1, rsp-5, sas-6, sep-1, sfxn-2, sgo-1, shc-2,
smrn-1, sms-2, sms-5, snr-1, snr-2, snr-3, soem-1, spat-3, sqv-7, sra-39, srg-48, srj-9, srx-44, ssq-1, ssq-2, ssq-3, swsn-6, syx-3, T04F8.9, T05B11.7, T05F1.8, T12A2.3, T23G5.3, T24B8.3, T28B8.1,
T28D9.1, tba-1, tbca-1, tcl-2, tspo-1, ttyh-1, uev-1, ugt-50, ulp-3, unc-59, unc-62, unc-71, unc-85, unc-86, vab-2, W01B6.6, W02H5.2, wars-1, wht-5, wrk-1, wrm-1, Y17D7C.6, Y34D9A.8, Y37D8A.8, Y38H6C.21,
Y44A6D.7, Y45G5AM.7, Y47A7.2, Y47D3A.20, Y47G6A.31, Y47H10A.4, Y50D4A.5, Y51H4A.1, Y51H7C.3, Y53G8AM.7, Y54H5A.2, Y57A10A.2, Y57G11C.22, Y57G11C.36, Y69A2AR.28, Y73F8A.5, zag-1, ZC21.10, ZK484.3, ZK688.11, ZK783.7, ZK84.1, ZK930.6, ztf-11

Structure: ABarppaapp
embryonic cell
Identifier: WBbt:0006393
Parent terms: is a embryonic cell
